Curated Gene Ontology annotations of one organism
Evidence codes: EXP inferred from experiment; IDA direct assay; IEP expression pattern; IGI genetic interaction; IMP mutant phenotype; IPI physical interaction; ISS sequence or structural similarity; TAS traceable author statement

carbohydrate catabolic process (biological process, GO:0016052)
- XCC4069 (L-fuconate dehydratase): involved in, IDA PMID:17144652

cellulose catabolic process (biological process, GO:0030245)
- XCC4077 (Cellobionic acid phosphorylase): involved in, TAS PMID:24055472

glycerol metabolic process (biological process, GO:0006071)
- glpK (Glycerol kinase): involved in, ISS

lipopolysaccharide biosynthetic process (biological process, GO:0009103)
- rfbB (dTDP-glucose 4,6-dehydratase): involved in, ISS

negative regulation of DNA-templated transcription (biological process, GO:0045892)
- XCC3412 (HTH lacI-type domain-containing protein): involved in, IEP PMID:20081036
- soxR (Redox-sensitive transcriptional activator SoxR): involved in, EXP PMID:22056938
- fur (Ferric uptake regulation protein): involved in, EXP PMID:18586823; involved in, IDA PMID:18586823

phosphoenolpyruvate-dependent sugar phosphotransferase system (biological process, GO:0009401)
- fruA (PTS system fructose-specific EIIB'BC component): involved in, ISS

polysaccharide biosynthetic process (biological process, GO:0000271)
- rfbB: involved in, ISS

positive regulation of DNA-templated transcription (biological process, GO:0045893)
- hrpXct (HTH-type DNA-binding transcriptional activator EutR): involved in, IEP PMID:22865058
- soxR: involved in, EXP PMID:22056938
- fur: involved in, EXP PMID:18586823; involved in, IDA PMID:18586823

regulation of DNA-templated transcription (biological process, GO:0006355)
- XCC1500 (HTH gntR-type domain-containing protein): involved in, IEP PMID:21615202; involved in, IDA PMID:21615202
- clp (CRP-like protein Clp): involved in, IMP PMID:17378922

urate catabolic process (biological process, GO:0019628)
- hpyO (FAD-dependent urate hydroxylase): involved in, IGI with UniProtKB:Q6F6Y2 PMID:23760935

cell outer membrane (cellular component, GO:0009279)
- xpsD (Secretin XpsD): located in, ISS

cytoplasm (cellular component, GO:0005737)
- sdhE (FAD assembly factor SdhE): located in, ISS
- rluD (Ribosomal large subunit pseudouridine synthase D): located in, ISS

plasma membrane (cellular component, GO:0005886)
- xpsE (Type II secretion system protein E): located in, ISS
- pefK (Type II secretion system protein K): located in, ISS
- xpsH (Type II secretion system protein H): located in, ISS
- xpsI (Type II secretion system protein I): located in, ISS
- fruA: located in, ISS
- pefL (Type II secretion system protein L): located in, ISS
- xpsG (Type II secretion system core protein G): located in, ISS
- xpsO (Prepilin leader peptidase/N-methyltransferase): located in, ISS

protein-DNA complex (cellular component, GO:0032993)
- soxR: part of, IMP PMID:22056938
- fleQ (Sigma-54 factor interaction domain-containing protein): part of, IMP PMID:16111660
- fur: part of, IPI with RefSeq:NC_007086.1 PMID:18586823; part of, IMP PMID:18586823

1-phosphofructokinase activity (molecular function, GO:0008662)
- fruK (1-phosphofructokinase): enables, EXP PMID:1655739

23S rRNA pseudouridine(1911/1915/1917) synthase activity (molecular function, GO:0160140)
- rluD: enables, ISS

4-hydroxyproline epimerase activity (molecular function, GO:0047580)
- XCC2415 (4-hydroxyproline 2-epimerase): enables, IDA PMID:24980702

5'-methylthioadenosine deaminase activity (molecular function, GO:0090614)
- XCC2270 (Amidohydrolase-related domain-containing protein): enables, IDA PMID:23968233

DNA binding (molecular function, GO:0003677)
- clp: enables, IDA PMID:20004667

DNA-binding transcription activator activity (molecular function, GO:0001216)
- fleQ: enables, IMP PMID:16111660
- fur: enables, IPI with RefSeq:NC_007086.1 PMID:18586823; enables, IMP PMID:18586823

DNA-binding transcription factor activity (molecular function, GO:0003700)
- clp: enables, IMP PMID:17378922

DNA-binding transcription repressor activity (molecular function, GO:0001217)
- soxR: enables, IMP PMID:22056938
- fur: enables, IPI with RefSeq:NC_007086.1 PMID:18586823

FAD binding (molecular function, GO:0071949)
- hpyO: enables, IDA PMID:23760935

FAD-dependent urate hydroxylase activity (molecular function, GO:0102099)
- hpyO: enables, EXP PMID:23760935

L-fuconate dehydratase activity (molecular function, GO:0050023)
- XCC4069: enables, IDA PMID:17144652

L-serine O-succinyltransferase activity (molecular function, GO:0160210)
- XCC2228 (Serine O-succinyltransferase): enables, EXP PMID:28581482

L-tryptophan 2,3-dioxygenase activity (molecular function, GO:0004833)
- kynA (Tryptophan 2,3-dioxygenase): enables, EXP PMID:17197414; enables, IDA PMID:18783250

N-acetylcitrulline deacetylase activity (molecular function, GO:0043909)
- argE' (N-acetyl-L-citrulline deacetylase): enables, EXP PMID:16511126; enables, EXP PMID:16585758

N-acetylornithine carbamoyltransferase activity (molecular function, GO:0043857)
- argF' (N-acetylornithine carbamoyltransferase): enables, IDA PMID:16585758

NADH binding (molecular function, GO:0070404)
- hpyO: enables, IDA PMID:23760935

NADPH binding (molecular function, GO:0070402)
- hpyO: enables, IDA PMID:23760935

acetylornithine deacetylase activity (molecular function, GO:0008777)
- argE': enables, EXP PMID:16585758

aspartic-type endopeptidase activity (molecular function, GO:0004190)
- xpsO: enables, ISS

calcium ion binding (molecular function, GO:0005509)
- gnl (SMP-30/Gluconolactonase/LRE-like region domain-containing protein): enables, IDA PMID:18848569

cyclic-di-GMP binding (molecular function, GO:0035438)
- clp: enables, IDA PMID:20004667

dTDP-glucose 4,6-dehydratase activity (molecular function, GO:0008460)
- rfbB: enables, ISS

gluconolactonase activity (molecular function, GO:0004341)
- gnl: enables, IDA PMID:18848569

glucose-1-phosphate thymidylyltransferase activity (molecular function, GO:0008879)
- rmlA (Glucose-1-phosphate thymidylyltransferase): enables, ISS

glycerol kinase activity (molecular function, GO:0004370)
- glpK: enables, ISS

heme binding (molecular function, GO:0020037)
- kynA: enables, IDA PMID:18783250

hexosyltransferase activity (molecular function, GO:0016758)
- XCC4077: enables, IDA PMID:24055472

homoserine O-succinyltransferase activity (molecular function, GO:0008899)
- metXS (Homoserine O-succinyltransferase): enables, EXP PMID:28581482
- XCC2228: enables, EXP PMID:28581482

identical protein binding (molecular function, GO:0042802)
- xpsE: enables, IPI with UniProtKB:P31742 PMID:16525507

magnesium ion binding (molecular function, GO:0000287)
- XCC4069: enables, IDA PMID:17144652

oxidoreductase activity, acting on paired donors, with incorporation or reduction of molecular oxygen, NAD(P)H as one donor, and incorporation of one atom of oxygen (molecular function, GO:0016709)
- hpyO: enables, IDA PMID:23760935

phosphoenolpyruvate-protein phosphotransferase activity (molecular function, GO:0008965)
- fruB (Multiphosphoryl transfer protein): enables, ISS

protein binding (molecular function, GO:0005515)
- rpfC (Sensory/regulatory protein RpfC): enables, IPI with UniProtKB:Q7CLS3 PMID:20826346
- rpfF (RpfF protein): enables, IPI with UniProtKB:P0C0F6 PMID:20826346

protein dimerization activity (molecular function, GO:0046983)
- clp: enables, IDA PMID:20004667

protein histidine kinase activity (molecular function, GO:0004673)
- rpfC: enables, ISS

protein homodimerization activity (molecular function, GO:0042803)
- hemF (Oxygen-dependent coproporphyrinogen-III oxidase): enables, ISS
- gnl: enables, IPI with UniProtKB:Q8P3F8 PMID:18848569

protein-exporting ATPase activity (molecular function, GO:0008564)
- xpsE: enables, ISS

protein-phosphocysteine-D-fructose-phosphotransferase system transporter activity (molecular function, GO:0090582)
- fruA: enables, ISS

thioredoxin-dependent peroxiredoxin activity (molecular function, GO:0140824)
- bcp (Peroxiredoxin Bcp): enables, EXP PMID:27594682; enables, EXP PMID:19477183

transaldolase activity (molecular function, GO:0004801)
- tal (Transaldolase): enables, ISS

transcription cis-regulatory region binding (molecular function, GO:0000976)
- soxR: enables, IMP PMID:22056938
- fleQ: enables, IMP PMID:16111660
- fur: enables, IPI with RefSeq:NC_007086.1 PMID:18586823; enables, IMP PMID:18586823

Organism: Xanthomonas campestris pv. campestris str. ATCC 33913
